heme A biosynthetic process
Mus musculus, Gene Ontology annotations

The chemical reactions and pathways resulting in the formation of heme A, a derivative of heme found in cytochrome aa3.

Identifier: GO:0006784
Synonyms: haem A biosynthesis; haem A biosynthetic process; heme A anabolism; heme A biosynthesis; heme A formation; heme A synthesis
Parent terms: is a heme biosynthetic process
Aspect: biological process
Evidence codes: IBA biological aspect of ancestor; IDA direct assay; IEA electronic annotation; IGI genetic interaction; IMP mutant phenotype; ISO sequence orthology

Genes annotated directly (10):
- Alad (aminolevulinate, delta-, dehydratase): involved in, IDA PMID:14050799; IMP PMID:5393940
- Alas1 (aminolevulinic acid synthase 1): involved in, IMP PMID:33307066
- Cox10 (heme A:farnesyltransferase cytochrome c oxidase assembly factor 10): acts upstream of or within, IDA PMID:16103131; IMP PMID:16782876 | involved in, IGI with UniProtKB:Q12887 PMID:12928484; IBA; IEA; ISO
- Cox15 (cytochrome c oxidase assembly protein 15): involved in, IEA; IBA; ISO; ISO PMID:12474143
- Cpox (coproporphyrinogen oxidase): involved in, IDA PMID:8407975
- Fech (ferrochelatase): involved in, IMP PMID:15677551
- Hmbs (hydroxymethylbilane synthase): involved in, IMP PMID:8563760
- Ppox (protoporphyrinogen oxidase): involved in, IDA PMID:3346226
- Urod (uroporphyrinogen decarboxylase): involved in, IMP PMID:17360334
- Uros (uroporphyrinogen III synthase): involved in, IMP PMID:16532394
